PMC9528698-NIHMS1835045-supplement-Supp Table 12 7.Xlsx-Control TTN-Gene TTN
Homo sapiens, Enrichr library Rummagene kinases

Study: PMC9528698
Set type: gene sets mined from supplementary tables of open-access papers
Resource: https://rummagene.com/

Genes (22):
PRELID2, TESC, ACER2, UNC5B, ETV6, PPL, EDA, GRXCR2, ADAM23, PDE1C, BMP7, AR, HRH2, KIFC3, GRM8, DOP1B, LRRTM4, SPHKAP, ELF3, URM1, CORIN, SH3RF2
